# spermine transport

Organism: Rattus norvegicus
Source: Gene Ontology annotations
Aspect: biological process
Evidence codes: IEA electronic annotation; ISO sequence orthology; ISS sequence or structural similarity

The directed movement of spermine, N,N-bis(3-aminopropyl)-1,4-diaminobutane, a polyamine formed by the transfer of a propylamine group from decarboxylated S-adenosylmethionine to spermidine, into, out of or within a cell, or between cells, by means of some agent such as a transporter or pore.

Genes annotated directly (1):
- Slc18b1 (solute carrier family 18 member B1): involved in, ISS; IEA; ISO

Further genes annotated to more specific terms (2):
Atp13a2, Slc45a4

Identifier: GO:0000296
Parent terms: is a polyamine transport
Child terms with annotated genes: spermine transmembrane transport (2)
